GO term: glutathione binding
Species: Gallus gallus
Database: Gene Ontology annotations
Description: Binding to glutathione; a tripeptide composed of the three amino acids cysteine, glutamic acid and glycine.
Identifier: GO:0043295
Parent terms: is a anion binding; is a modified amino acid binding; is a oligopeptide binding; is a sulfur compound binding
Aspect: molecular function
Evidence codes: IEA electronic annotation; ISS sequence or structural similarity

Genes annotated directly (1):
- MMACHC (methylmalonic aciduria (cobalamin deficiency) cblC type, with homocystinuria): enables, IEA; ISS

Genes annotated directly: enables, IEA (5):
- GSS (glutathione synthetase)
- GSTM2 (glutathione S-transferase mu 2 (muscle))
- LANCL1 (LanC like 1)
- LOC107050492 (glutathione S-transferase 2-like)
- MGST2 (microsomal glutathione S-transferase 2)
